Gene set: Cd4 T Cell Effector Memory Cd45Ra (id:89)
Species: Homo sapiens
Database: Enrichr library HuBMAP ASCT plus B augmented w RNAseq Coexpression
Set type: marker genes of a cell type
Resource: https://hubmapconsortium.github.io/ccf-asct-reporter/

Genes (110):
- LTA (lymphotoxin alpha)
- TRAV8-3 (T cell receptor alpha variable 8-3)
- IL2RB (interleukin 2 receptor subunit beta)
- TRBV10-3 (T cell receptor beta variable 10-3)
- CXCR3 (C-X-C motif chemokine receptor 3)
- TRAV1-2 (T cell receptor alpha variable 1-2)
- TRAV13-2 (T cell receptor alpha variable 13-2)
- TRAV6 (T cell receptor alpha variable 6)
- TRBV15 (T cell receptor beta variable 15)
- TRAV20 (T cell receptor alpha variable 20)
- TRAV41 (T cell receptor alpha variable 41)
- TRAV26-1 (T cell receptor alpha variable 26-1)
- TRAV1-1 (T cell receptor alpha variable 1-1)
- TRAV10 (T cell receptor alpha variable 10)
- TRBV5-4 (T cell receptor beta variable 5-4)
- TRAV24 (T cell receptor alpha variable 24)
- TRBV9 (T cell receptor beta variable 9)
- XCL2 (X-C motif chemokine ligand 2)
- UBASH3A (ubiquitin associated and SH3 domain containing A)
- SLAMF1 (signaling lymphocytic activation molecule family member 1)
- TRBV2 (T cell receptor beta variable 2)
- TRAV27 (T cell receptor alpha variable 27)
- TRBC1 (T cell receptor beta constant 1)
- CD3E (CD3 epsilon subunit of T-cell receptor complex)
- TRBV18 (T cell receptor beta variable 18)
- TRAV29DV5 (T cell receptor alpha variable 29/delta variable 5)
- TRAT1 (T cell receptor associated transmembrane adaptor 1)
- TRBV5-6 (T cell receptor beta variable 5-6)
- TRBV29-1 (T cell receptor beta variable 29-1)
- TRAV26-2 (T cell receptor alpha variable 26-2)
- TRAV35 (T cell receptor alpha variable 35)
- TRAV8-6 (T cell receptor alpha variable 8-6)
- TRAV36DV7 (T cell receptor alpha variable 36/delta variable 7)
- TRAV21 (T cell receptor alpha variable 21)
- TRBV7-3 (T cell receptor beta variable 7-3)
- TRBV21-1 (T cell receptor beta variable 21-1 (pseudogene))
- TRBV20-1 (T cell receptor beta variable 20-1)
- MAL (mal, T cell differentiation protein (MAL blood group))
- ICAM3 (intercellular adhesion molecule 3)
- TRAC (T cell receptor alpha constant)
- CCR7 (C-C motif chemokine receptor 7)
- PYCR1 (pyrroline-5-carboxylate reductase 1)
- TRBV19 (T cell receptor beta variable 19)
- TRAV13-1 (T cell receptor alpha variable 13-1)
- NCR3 (natural cytotoxicity triggering receptor 3)
- IL23A (interleukin 23 subunit alpha)
- TRBV11-1 (T cell receptor beta variable 11-1)
- TRBV4-1 (T cell receptor beta variable 4-1)
- TRBV14 (T cell receptor beta variable 14)
- TRAV22 (T cell receptor alpha variable 22)
- TRAV16 (T cell receptor alpha variable 16)
- TRAV19 (T cell receptor alpha variable 19)
- TRAV8-4 (T cell receptor alpha variable 8-4)
- IFNG (interferon gamma)
- TRAV38-1 (T cell receptor alpha variable 38-1)
- TRAV8-2 (T cell receptor alpha variable 8-2)
- PDCD1 (programmed cell death 1)
- TRBV7-2 (T cell receptor beta variable 7-2)
- TRBV7-8 (T cell receptor beta variable 7-8)
- TRAV2 (T cell receptor alpha variable 2)
- TRAV17 (T cell receptor alpha variable 17)
- CD3D (CD3 delta subunit of T-cell receptor complex)
- TRBV27 (T cell receptor beta variable 27)
- TRAV9-2 (T cell receptor alpha variable 9-2)
- PTPRCAP (protein tyrosine phosphatase receptor type C associated protein)
- TRAV25 (T cell receptor alpha variable 25)
- TNFRSF4 (TNF receptor superfamily member 4)
- TRAV38-2DV8 (T cell receptor alpha variable 38-2/delta variable 8)
- ODC1 (ornithine decarboxylase 1)
- TNF (tumor necrosis factor)
- TRBV4-2 (T cell receptor beta variable 4-2)
- SIRPG (signal regulatory protein gamma)
- TRAV8-1 (T cell receptor alpha variable 8-1)
- SH2D2A (SH2 domain containing 2A)
- IGHV1OR15-1 (immunoglobulin heavy variable 1/OR15-1 (non-functional))
- TRAV12-1 (T cell receptor alpha variable 12-1)
- SIT1 (signaling threshold regulating transmembrane adaptor 1)
- TBX21 (T-box transcription factor 21)
- RELB (RELB proto-oncogene, NF-kB subunit)
- STAT1 (signal transducer and activator of transcription 1)
- TRAV3 (T cell receptor alpha variable 3)
- TRAV14DV4 (T cell receptor alpha variable 14/delta variable 4)
- CD7 (CD7 molecule)
- TRBV6-5 (T cell receptor beta variable 6-5)
- PSAT1 (phosphoserine aminotransferase 1)
- TRBV11-3 (T cell receptor beta variable 11-3)
- TRBV7-6 (T cell receptor beta variable 7-6)
- TRBV3-1 (T cell receptor beta variable 3-1)
- TRBV6-6 (T cell receptor beta variable 6-6)
- TRAV5 (T cell receptor alpha variable 5)
- TRBV6-1 (T cell receptor beta variable 6-1)
- RAC2 (Rac family small GTPase 2)
- P2RY10 (P2Y receptor family member 10)
- IL4R (interleukin 4 receptor)
- IL2 (interleukin 2)
- ICOS (inducible T cell costimulator)
- TRAV4 (T cell receptor alpha variable 4)
- TRAV12-2 (T cell receptor alpha variable 12-2)
- PIM2 (Pim-2 proto-oncogene, serine/threonine kinase)
- TRAV12-3 (T cell receptor alpha variable 12-3)
- LCK (LCK proto-oncogene, Src family tyrosine kinase)
- TRBV6-2 (T cell receptor beta variable 6-2)
- TRBV30 (T cell receptor beta variable 30)
- TRAV23DV6 (T cell receptor alpha variable 23/delta variable 6)
- TRBV7-9 (T cell receptor beta variable 7-9)
- NME1 (NME/NM23 nucleoside diphosphate kinase 1)
- SOCS1 (suppressor of cytokine signaling 1)
- TRIM21 (tripartite motif containing 21)
- TRBV5-1 (T cell receptor beta variable 5-1)
- LTB (lymphotoxin beta)
